# MKX (mohawk homeobox)

Organism: Homo sapiens
Source: ChEA3 tissue library, liver
Content: genes co-expressed with the factor in samples of this tissue

Co-expressed genes (300):
RP11-819M15.2, TMX2-CTNND1, RP11-341N2.5, RP11-448N11.1, PRKAA1, MTRR, RPL21P75, STAT3, RP11-378J18.10, TBC1D3P6, OR52S1P, SERPINA3, CREB3L3, SLC35C1, HP, LBP, LRG1, IFNAR1, HSPA9, SHLD2P3, AC066615.1, RPL7AP34, IGSF9, ELK2AP, RPRD1B,
CRP, HPS5, SLC13A5, RP11-622J9.1, RP11-15B17.2, SNX10, PRPF19P1, EIF3J, GOLPH3, LPCAT3, KDSR, ATF5, SYN1, C9, MOCOS, TMED5, RAB43P1, RAB27A, TMEM33, RP5-1142J19.2, CTC-422A18.1, ORM1, CTD-2186M15.1, RP5-1003J2.4, SRPRA,
OR2E1P, RP11-18B16.1, GPR137C, CEBPG, RP11-631M6.2, DHODH, RP11-757G14.3, SLC39A14, SLC17A2, XRCC6P1, CPN2, CTD-2355J17.2, MBNL2, CD302, UBXN4, GSTT2, SLC9B2, ALPL, FNDC4, PPM1E, YIPF1, INHBE, SLC10A7, IGBP1P5, MTATP6P23,
PPP2R1B, SLC2A10, NRTN, RP11-564A8.8, SGPP1, ZNF155, PID1, TLCD2, ORM2, TPST1, RP11-438F14.10, SLC33A1, CIBAR2, SREBF1, UFL1, FICD, DPAGT1, NLN, IGF1, KNDC1, NAMPT, KLHL25, ITIH4, MANEA, C4A,
ANKRD12, RP11-57C19.6, RP11-609L3.2, ARX, PTPN3, F8A1, LARP1B, RP1-290I10.2, C4B, GPHRA, ZMPSTE24, GPR37, AC006539.6, SERP1, RPL7L1P1, FAM20A, RPIAP1, LMAN1, CH17-264B6.3, SERPING1, PNKD, SLC25A46, RP11-114F3.5, RP11-685B14.3, RP11-308N19.5,
ERGIC2, RPSAP64, FASTKD3, YRDCP2, SPCS2, RP5-892G5.2, IL13RA1, MTDH, RAB6A, RP11-1259L22.2, KIF21A, RP11-530N7.2, SAP18P3, MCFD2, WSB2, MAN1A1, DNAH5, TMSB4XP3, FGA, SERPINA10, DTX4, RHBDD1, AC008592.3, ASAH2B, FLOT2,
SSR1, ITGA1, ZC3H13, SLC35B1, LENG9, YAP1P2, ARFGAP3, MAPRE3, ADRA1B, TXNDC11, TBX15, YRDCP1, PCNPP5, GOT2P5, NUCB2, MMAA, PLPP5, C5orf24, ZCCHC24, RPS15AP16, IDE, ABCA5, OSGIN2, EIF1AX, RP11-253I19.4,
AC087350.1, PHYKPL, TRIB3, DUSP3, SLC5A6, EDEM1, LSM12, C1RL, RP11-485M7.1, SMN1, HPX, CPLANE2, RXRA, COX6CP10, RPS3AP54, RP11-116B13.1, PITPNB, RP11-390G14.1, C1QL3, IDH3A, RAB14, TMPRSS11CP, ITIH3, SHFL, LACTB2,
EIF5, IP6K3, RP11-235E17.5, THPO, OSBP, AC242988.1, NUS1, AIMP1P1, LIN28AP2, JPH1, HTR4, MICU3, UNC5CL, RP11-80N2.2, RP11-68I18.2, IDH2, ERLIN1, PYROXD1, CFHR3, MPC1, RAP1AP, KCNT2, C4BPB, SHMT2, RP11-339A11.3,
RP11-142L1.3, RP11-802O23.4, C2CD3, SAA2, MCCC2, XBP1, LYARP1, SSR3, RP11-89K10.2, FGL1, TGM2, FGG, RAB43, ARMS2, RP6-99M1.1, GK, ST6GAL1, CMPK1, RP11-442P12.2, NRBF2, RP11-97O12.3, RP11-618M23.1, CISD2, RP11-302K17.4, STEAP3,
ERO1B, COL25A1, IFNA21, TRAM1, TMED7, NLRP9, SLC16A13, RP11-241K18.2, FABP7P1, SLC44A1, FOSL1P1, LOC102723475, WDR72, APMAP, RP1-149A16.16, SETP20, RP11-430K21.2, ATP5F1AP3, MEGF9, STOM, PAK2, AL121578.7, AGXT2, TSEN15P1, PPP4R4,
SRP72, MTCO2P30, RP11-810D13.1, CCDC198, LPGAT1, CFH, RP11-369K16.1, TWF1, CFI, KBTBD7, THAP10, DCAF4L1, RP11-384C12.1, CRPP1, TPT1P12, NUDT12, RP11-158I9.1, PAPSS2, VSX1, KPNA1, SLC43A3, RP11-707O23.5, ZRSR2P1, SHROOM1, SLC16A7
